AP-type membrane coat adaptor complex
Bos taurus, Gene Ontology annotations

Any of several heterotetrameric complexes that link clathrin (or another coat-forming molecule, as hypothesized for AP-3 and AP-4) to a membrane surface; they are found on coated pits and coated vesicles, and mediate sorting of cargo proteins into vesicles. Each AP complex contains two large (a beta and one of either an alpha, gamma, delta, or epsilon) subunits (110-130 kDa), a medium (mu) subunit (approximately 50 kDa), and a small (sigma) subunit (15-20 kDa).

Identifier: GO:0030119
Parent terms: is a membrane protein complex; part of membrane coat
Child terms with annotated genes: AP-3 adaptor complex (11); AP-4 adaptor complex (4); clathrin adaptor complex (27); AP-5 adaptor complex (1)
Aspect: cellular component
Evidence codes: IBA biological aspect of ancestor; IEA electronic annotation; ISS sequence or structural similarity

Genes annotated directly (3):
- AP5B1 (adaptor related protein complex 5 subunit beta 1): part of, ISS; IBA; IEA
- AP5M1 (adaptor related protein complex 5 subunit mu 1): part of, ISS; IBA
- AP5S1 (adaptor related protein complex 5 subunit sigma 1): part of, IEA

Further genes annotated to more specific terms (38):
- AP4B1 (adaptor related protein complex 4 subunit beta 1)
- F1N380
- TBC1D5 (TBC1 domain family member 5)
- AP3M1 (adaptor related protein complex 3 subunit mu 1)
- EPS15 (epidermal growth factor receptor pathway substrate 15)
- AP1S2 (adaptor related protein complex 1 subunit sigma 2)
- AP1B1 (adaptor related protein complex 1 subunit beta 1)
- AP1M1 (adaptor related protein complex 1 subunit mu 1)
- AP4M1 (adaptor related protein complex 4 subunit mu 1)
- STON1 (stonin 1)
- AP3B2 (adaptor related protein complex 3 subunit beta 2)
- AP3S1 (adaptor related protein complex 3 subunit sigma 1)
- AP5Z1 (adaptor related protein complex 5 subunit zeta 1)
- AP4S1 (adaptor related protein complex 4 subunit sigma 1)
- AP1M2 (adaptor related protein complex 1 subunit mu 2)
- CLBA1 (clathrin binding box of aftiphilin containing 1)
- VPS41 (VPS41 subunit of HOPS complex)
- ARCN1 (archain 1)
- AP1S1 (adaptor related protein complex 1 subunit sigma 1)
- SGIP1 (SH3GL interacting endocytic adaptor 1)
- FCHO1 (FCH and mu domain containing endocytic adaptor 1)
- AP3M2 (adaptor related protein complex 3 subunit mu 2)
- FCHO2 (FCH and mu domain containing endocytic adaptor 2)
- AP3S2 (adaptor related protein complex 3 subunit sigma 2)
- AP1S3 (adaptor related protein complex 1 subunit sigma 3)
- AP2A2 (adaptor related protein complex 2 subunit alpha 2)
- STON2 (stonin 2)
- AP4E1 (adaptor related protein complex 4 subunit epsilon 1)
- VPS11 (VPS11 core subunit of CORVET and HOPS complexes)
- AP2B1 (adaptor related protein complex 2 subunit beta 1)
- SLC18A3 (solute carrier family 18 member A3)
- AP2S1 (adaptor related protein complex 2 subunit sigma 1)
- AP2M1 (adaptor related protein complex 2 subunit mu 1)
- AP1G2 (adaptor related protein complex 1 subunit gamma 2)
- AP3B1 (adaptor related protein complex 3 subunit beta 1)
- AP3D1 (adaptor related protein complex 3 subunit delta 1)
- AP1G1 (adaptor related protein complex 1 subunit gamma 1)
- VPS33A (VPS33A core subunit of CORVET and HOPS complexes)
